Organism: Candida tropicalis MYA-3404
Source: Gene Ontology annotations
Aspect: biological process
Evidence codes: IEA electronic annotation

Genes annotated directly: acts upstream of or within, IEA (6):
- CTRG_01370 (uncharacterized protein)
- MCU1 (Mcu1p)
- MIG1 (transcription factor)
- MIR1 (Mir1p)
- NCE103 (carbonate dehydratase)
- PCK1 (phosphoenolpyruvate carboxykinase)

GO term: carbon utilization
A series of processes that forms an integrated mechanism by which a cell or an organism detects the depletion of primary carbon sources and then activates genes to scavenge the last traces of the primary carbon source and to transport and metabolize alternative carbon sources such as carbon dioxide or carbonic acid. The utilization process begins when the cell or organism detects carbon levels, includes the activation of genes whose products detect, transport or metabolize carbon-containing substances, and ends when carbon is incorporated into the cell or organism's metabolism.
Identifier: GO:0015976
Synonyms: carbon utilization by utilization of organic compounds; heterotrophy
Parent terms: is a response to nutrient levels
